Disease: Familial medullary thyroid carcinoma
Species: Homo sapiens
Database: DisGeNET, all sources
UMLS: C1833921
Class: Neoplastic Process

Score 0.3 or more (3):
RET, NTRK1, ESR2

Score 0.1 to 0.3 (2):
PRLR, CALCA

Score below 0.1, mostly text-mined (51):
MT1A, EGFR, GDNF, GLS, AOC1, CCKBR, CDKN1B, CDKN2C, CEACAM5, CFL1, DDC, ELK1, FLT1, FOS, FUT4, HRAS, KIT, NGF, MAPK3, PSG5, RYK, SLC5A5, SLC16A1, STAT3, TG,
TGFA, UBE2I, VEGFA, MAFK, OSMR, EEF1E1, HNRNPA3P1, ZNF197, SEC23A, KCNH4, MCAT, NTM, ATRAID, LAMTOR1, MCPH1, TPPP2, KCNH8, IL31RA, DOCK11, HNRNPA3, LINC01194, MIR144, MIR21, MIR34A, MIR375,
H3P12
